microRNA set: GO0030235 nitric oxide synthase regulator activity
Species: Homo sapiens
Database: miEAA, miRWalk GO mature

microRNAs (68):
hsa-miR-92a-3p, hsa-miR-93-3p, hsa-miR-30a-5p, hsa-miR-21-5p, hsa-miR-181d-5p, hsa-miR-877-3p, hsa-miR-18a-5p, hsa-miR-302b-3p, hsa-miR-421, hsa-miR-3943, hsa-miR-301b-3p, hsa-miR-204-5p, hsa-miR-185-5p, hsa-miR-542-5p, hsa-miR-17-5p, hsa-miR-26b-5p, hsa-miR-615-3p, hsa-miR-484, hsa-miR-25-3p, hsa-miR-425-5p, hsa-miR-7-5p, hsa-miR-760, hsa-miR-1-3p, hsa-miR-20b-5p, hsa-miR-1226-3p,
hsa-let-7a-5p, hsa-miR-302a-3p, hsa-miR-181b-5p, hsa-miR-130a-3p, hsa-miR-302d-3p, hsa-miR-125b-5p, hsa-miR-501-5p, hsa-miR-133a-3p, hsa-miR-324-3p, hsa-miR-143-3p, hsa-miR-30e-5p, hsa-miR-19a-3p, hsa-miR-451a, hsa-miR-26a-5p, hsa-miR-183-5p, hsa-miR-133b, hsa-miR-18b-5p, hsa-miR-181a-5p, hsa-miR-19b-3p, hsa-miR-30c-5p, hsa-miR-221-3p, hsa-miR-155-5p, hsa-miR-29b-3p, hsa-miR-186-5p, hsa-miR-206,
hsa-miR-149-3p, hsa-miR-378a-3p, hsa-miR-320a-3p, hsa-miR-296-3p, hsa-miR-222-3p, hsa-miR-375-3p, hsa-miR-128-3p, hsa-miR-27a-3p, hsa-miR-335-5p, hsa-miR-146a-5p, hsa-miR-15b-5p, hsa-miR-22-3p, hsa-let-7b-5p, hsa-miR-10a-5p, hsa-miR-16-5p, hsa-miR-302c-3p, hsa-miR-455-3p, hsa-miR-193b-3p
